Organism: Sus scrofa
Source: Gene Ontology annotations
Aspect: molecular function
Evidence codes: IBA biological aspect of ancestor; IEA electronic annotation

Genes annotated directly (1):
- SLC28A2 (solute carrier family 28 member 2): enables, IBA; IEA

Further genes annotated to more specific terms (2):
- SLC28A1 (solute carrier family 28 member 1)
- SLC28A3 (solute carrier family 28 member 3)

GO term: nucleoside:sodium symporter activity
Enables the transfer of a solute or solutes from one side of a membrane to the other according to the reaction: nucleoside(out) + Na+(out) = nucleoside(in) + Na+(in).
Identifier: GO:0005415
Parent terms: is a nucleoside transmembrane transporter activity; is a solute:sodium symporter activity
Child terms with annotated genes: pyrimidine- and adenosine-specific:sodium symporter activity (3)
